[Bacillus thuringiensis] serovar konkukian: curated Gene Ontology annotations
Source: UniProt-GOA
Evidence codes: IDA direct assay

spore wall (cellular component, GO:0031160)
- P85122 (S-layer protein 1): located in, IDA PMID:16404726
- P85110 (S-layer protein 2): located in, IDA PMID:16404726
